# PMC6759764-mBio.02016-19-st001.xlsx-up-GeneSymbol

Organism: Homo sapiens
Source: Enrichr library Rummagene signatures
Set type: gene sets mined from supplementary tables of open-access papers
Resource: https://rummagene.com/

Labelled up (418):
ABCB10, ACY1, ADAM22, ADAMTSL1, ADAMTSL4, ADRM1, AGPAT3, AGTRAP, AIDA, AK2, ALB, ALG1, ALG1L2, AMIGO2, ANKRD29, ANXA2, ANXA2P2, AP1AR, APOBEC3B, APOBEC3D, APOBEC3F, APOBEC3G, APOBEC3H, APOL1, APOL2,
AQP12A, AQP12B, ARHGEF37, ARMC10, ARSB, ATF5, ATIC, ATOSB, ATP13A2, ATP5MK, AXL, B4GALT5, BAALC, BATF2, BCAP31, BLZF1, BORCS8, BPNT2, C1QBP, C1R, CAMK1D, CAMK2D, CCDC167, CCDC50, CCL2,
CCL25, CCNB3, CCT6A, CCT7, CD38, CD40, CD47, CDC42, CDHR4, CDK4, CDKL1, CDX1, CENPL, CEP164, CEP19, CIRBP, CKAP2, CLEC4F, CLEC7A, CLIC4, CMC2, COMMD1, COPZ2, COQ5, COX7A2,
COX7A2P2, CPLANE2, CUEDC2, CYP4V2, DALRD3, DBNDD1, DEF8, DHX37, DISC1, DLK1, DNMT3A, DSP, DTX3L, DUSP22, DYNLT1, EAF1, EBP, ECD, ECI2, EFNA1, EHD4, ELAC1, ELAC2, EMC4, EMC8,
ENDOD1, ENOPH1, ENTPD5, ENTPD6, EOLA1, EOLA2, EPRS1, EPSTI1, EXT2, FAM185A, FAM241A, FAM50A, FANCA, FAS, FBXO6, FBXW10, FBXW10B, FCRLA, FCRLB, FDX2, FKBP1A, FKBP1C, FKBP3, G6PD, GALM,
GALNT17, GBA1, GBP1, GBP2, GBP3, GCH1, GCNT3, GEMIN7, GNG5, GNG5B, GOLM1, GOLT1A, GPALPP1, GPBAR1, GREB1, GRIK3, GRINA, GSTO1, GTF2H1, GTPBP1, GTPBP2, GUCA1B, HACD4, HCCS, HESX1,
HLX, HNRNPA3, HNRNPH3, HPS5, HRAS, HSD17B14, HSPA1A, HSPA4, IDH1, IDNK, IFI27, IFI27L1, IFI27L2, IL19, INTS12, INTS13, IRF7, IRF9, ISG15, ISG20, ITPA, KDM4D, KDM4E, KDM4F, KDSR,
KIFBP, KIR2DL1, KIR2DL2, KIR2DL3, KIR2DL4, KIR2DL5A, KIR2DL5B, KIR2DP1, KIR2DS1, KIR2DS2, KIR2DS3, KIR2DS4, KIR2DS5, KIR3DL1, KIR3DL2, KIR3DL3, KIR3DP1, KIR3DS1, LIMA1, LMAN1, LYSMD4, MAD2L2, MADCAM1, MAPRE1, MAST2,
MASTL, MBTPS2, MCOLN3, MCTS1, MEMO1, MFN1, MIER1, MOCS2, MOV10, MPDU1, MPIG6B, MR1, MRPL16, MRPL18, MRPL23, MRPL52, MRPS14, MRPS18C, MRPS28, MTHFD1, MUL1, MX1, MX2, MXRA7, MYOF,
NDUFB2, NDUFS6, NDUFV3, NEDD8, NEURL3, NEXN, NHERF2, NIPSNAP3A, NIPSNAP3B, NIT2, NKG7, NLRP12, NMT1, NOD2, NOSIP, NUCB1, OAS1, OAS3, OASL, OGFRL1, OR2C1, OTOP1, PACSIN2, PAPLN, PARP12,
PARP14, PATL1, PCNX3, PDGFA, PDXK, PDZD7, PELO, PGM2, PHACTR4, PHB1, PHF11, PI4K2B, PIWIL4, PLA2G10, PLA2G1B, PLA2G4A, PLEKHA7, PLEKHA8, PLEKHA8P1, PLEKHG6, PLEKHN1, PLPPR2, PLSCR1, PML, PNPT1,
POLDIP2, PPFIBP1, PPM1K, PRDM11, PRIM1, PRSS1, PRSS2, PRSS3, PRSS3P2, PSMB5, PSMB7, PSMC4, PSME2, PSMF1, PTCD2, PTP4A1, PTPMT1, PTRHD1, PTX3, QPRT, RAB2B, RABGAP1L, RAD51, RANBP17, RBAK,
RBM43, RGS5, RHCE, RHD, RNF213, RNF31, RPAP3, RSPH14, RUBCN, S100A6, SASH3, SCUBE3, SDHD, SERF2, SFMBT2, SFT2D2, SFXN4, SGIP1, SHISA5, SIDT2, SIGLEC10, SIGLEC11, SIGLEC16, SIRAL1, SLC11A2,
SLC1A7, SLC25A28, SLC29A2, SLC29A4, SLC41A3, SLC7A1, SLC7A7, SLFN12, SLFN12L, SLIRP, SMCO4, SMIM19, SMPD2, SNX12, SNX2, SNX8, SP110, SPPL2A, SPRED1, SPRTN, SPTLC1, SRC, SRRD, STAC, STARD4,
STAT1, STAU2, STK32C, STRIP2, STX3, SUMF2, SUSD2, SYN3, SYNJ2, SYT17, TAF5L, TARS2, TDRD7, TIMD4, TIPE3, TM4SF5, TMCO4, TMEM150A, TMEM170A, TMEM177, TMEM267, TMEM62, TMEM68, TNFSF10, TNFSF13B,
TNS3, TOR3A, TP53I11, TRAPPC3, TRIM21, TRIM56, TTC28, TUBB, TWF1, TYW2, UBB, UBE2F, UBE2L6, UBE2Z, UBP1, UHRF1, UNC93A, UNKL, UPK1A, UPP1, UQCR10, USP26, UTP11, VIM, VMA12,
VOPP1, VPS29, WDR83, XAF1, XRN1, YIF1B, YME1L1, YRDC, ZC3HAV1, ZFAND4, ZNF770, ZNF880, ZNG1A, ZNG1B, ZNG1C, ZNG1E, ZNG1F, ZSCAN29

Study: PMC6759764
